# intestinal enterochromaffin enteroendocrine cell differentiation

Organism: Sus scrofa
Source: Gene Ontology annotations
Aspect: biological process
Evidence codes: IEA electronic annotation

The process in which relatively unspecialized cells acquire specialized structural and/or functional features of an intestinal enterochromaffin enteroendocrine cell. Enterochromaffin enteroendocrine cells are found in the gastrointestinal mucosa and secrete serotonin and some neurotransmitters including enkephalins and substance P.

Genes annotated directly (1):
- PAX4 (paired box 4): involved in, IEA

Identifier: GO:7770020
Synonyms: type EC enteroendocrine cell differentiation
Parent terms: is a enteroendocrine cell differentiation; is a neuroendocrine cell differentiation
